Organism: Mus musculus
Source: MSigDB 2026.2.Mm, Mammalian Phenotype Ontology

Members (54):
Zfp106, Scn4a, Ndrg1, Clcc1, Vegfa, H6pd, Dmd, Scyl1, Ttpa, Col13a1, Barx2, Plaa, Mtm1, Rrm2b, Notch3, Rb1, Magel2, Selenon, Agrn, Orai1, Ldb3, Hoxb2, Ighmbp2, Vps54, Lmod3,
Slc18a3, Des, Clp1, Lamc1, Hat1, Morc2a, Bub1b, Wasf1, Hoxc10, Als2, Pla2g6, Chrne, Cfap276, Tnnt1, Dnajb4, Tcap, Acta1, Vapb, Mdga2, Tardbp, Myh4, Ttn, Ar, Itga7, Slc6a8,
B4gat1, Asah1, Pabpn1, Ndnf

Set: MP_SKELETAL_MUSCLE_ATROPHY
acquired diminution of the size of skeletal muscle tissue associated with wasting as from death and reabsorption of cells, diminished cellular proliferation, decreased cellular volume, pressure, ischemia, malnutrition, reduced function or malfunction, or hormonal changes; occurs with age, immobilization, weightlessness, malnutrition or denervation
Exact source: MP:0009417
